# regulation of glial cell apoptotic process

Organism: Homo sapiens
Source: Harmonizome dataset GO Biological Process Annotations 2025
Set type: biological process
Association: gene-biological process associations from curated gene annotations
Measurement: association by literature curation

Any process that modulates the frequency, rate, or extent of glial cell apoptotic process. (Gene Ontology, GO_0034350)

Genes (7):
- CCL2 (C-C motif chemokine ligand 2)
- DLL1 (delta like canonical Notch ligand 1)
- PRKCA (protein kinase C alpha)
- PRKCD (protein kinase C delta)
- PRKCH (protein kinase C eta)
- PRKCI (protein kinase C iota)
- TREM2 (triggering receptor expressed on myeloid cells 2)

Link: http://amigo.geneontology.org/amigo/term/GO:0034350
